Organism: Homo sapiens
Source: Harmonizome dataset COMPARTMENTS Text-mining Protein Localization Evidence Scores
Set type: cellular component
Association: protein-cellular component associations from automated text-mining of biomedical literature
Measurement: association by text-mining

Genes (79):
TDRD1 PIWIL1 DDX4 DDX25 TDRD6 TDRD7 MAEL TDRD9 ZAR1L CBS RNF17 PIWIL4 TDRD5 TNP1 DDX6 BASP1 TSSK2 FIGLA TSKS NANOS1 NSUN2 PRM1 DPPA4 EDC4 PIWIL2
PAIP1 SLC25A24 ZAR1 DDX19B DPPA2 PAIP2 XRN2 AKAP3 DEAF1 LSM14A SIN3B DICER1 RNMT CREM DAZ2 DAZ1 XRN1 PABPC1 DDX20 DAZL DCP1A BRD2 TNP2 AGO2 MARCKS
H4C9 H4C1 H4C2 H4C5 H4C14 H4C15 H4C12 H4C4 H4C8 H4C3 H4C11 H4C16 H4C13 H4C6 PRM2 HAT1 UPF1 IFT122 PRMT5 EIF4G1 POLDIP3 AGO1 KHDRBS1 NONO CLOCK
DDX47 CYLD EIF4B ELAVL1

Set: chromatoid body
A ribonucleoprotein complex found in the cytoplasm of male germ cells, composed of exceedingly thin filaments that are consolidated into a compact mass or into dense strands of varying thickness that branch to form an irregular network. Contains mRNAs, miRNAs, and protein components involved in miRNA processing (such as Argonaute proteins and the endonuclease Dicer) and in RNA decay (such as the decapping enzyme DCP1a and GW182). (Gene Ontology, GO_0033391)
